GO term: tRNA (5-carboxymethyluridine(34)-5-O)-methyltransferase activity
Species: Gallus gallus
Database: Gene Ontology annotations
Description: Catalysis of the reaction: 5-(carboxymethyl)uridine34 in tRNA + S-adenosyl-L-methionine = 5-(2-methoxy-2-oxoethyl)uridine34 in tRNA + S-adenosyl-L-homocysteine. The methylation occurs on the modified base.
Identifier: GO:0106335
Parent terms: is a tRNA (uridine) methyltransferase activity
Aspect: molecular function
Evidence codes: IBA biological aspect of ancestor; IEA electronic annotation

Genes annotated directly (1):
- ALKBH8 (alkB homolog 8, tRNA methyltransferase): enables, IEA; IBA
